# UMP biosynthetic process

Organism: Rattus norvegicus
Source: Gene Ontology annotations
Aspect: biological process
Evidence codes: IDA direct assay; IEA electronic annotation; ISO sequence orthology

The chemical reactions and pathways resulting in the formation of UMP, uridine monophosphate.

Genes annotated directly (2):
- Umps (uridine monophosphate synthetase): involved in, IDA PMID:6134725; IEA; ISO
- Uprt (uracil phosphoribosyltransferase homolog): involved in, IDA PMID:1476792

Further genes annotated to more specific terms (8):
Uck2, Upp1, Cad, Uck1, Cda, Dhodh, Upp2, Uckl1

Identifier: GO:0006222
Synonyms: UMP anabolism; UMP biosynthesis; UMP formation; UMP synthesis
Parent terms: is a pyrimidine ribonucleoside monophosphate biosynthetic process; is a pyrimidine ribonucleotide biosynthetic process; is a UMP metabolic process
Child terms with annotated genes: 'de novo' UMP biosynthetic process (3); UMP salvage (6)
